Organism: Homo sapiens
Source: Gene Ontology annotations
Aspect: molecular function
Evidence codes: EXP inferred from experiment; IBA biological aspect of ancestor; IDA direct assay; IEA electronic annotation

Genes annotated directly (3):
- ENPP3 (ectonucleotide pyrophosphatase/phosphodiesterase 3): enables, IDA PMID:12846830; IEA
- ENPP4 (ectonucleotide pyrophosphatase/phosphodiesterase 4): enables, IDA PMID:22995898; IEA; IBA
- FHIT (fragile histidine triad diadenosine triphosphatase): enables, EXP PMID:12574506; EXP PMID:15182206; IDA PMID:8794732; IDA PMID:9323207; 4 more

GO term: bis(5'-adenosyl)-triphosphatase activity
Catalysis of the reaction: P(1),P(3)-bis(5'-adenosyl) triphosphate + H2O = ADP + AMP + 2 H+.
Identifier: GO:0047710
Parent terms: is a pyrophosphatase activity
